Gene list: regulation of phosphatidylinositol 3-kinase signaling (GO:0014066)
Species: Drosophila melanogaster
Database: FlyEnrichr library GO Biological Process 2018
Set type: genes annotated to a Gene Ontology biological process

Genes (14):
- Atg1 (Autophagy-related 1)
- Atg18a (Autophagy-related 18a)
- Atg2 (Autophagy-related 2)
- chico (chico)
- Cul1 (Cullin 1)
- Ide (Insulin degrading metalloproteinase)
- ImpL2 (Ecdysone-inducible gene L2)
- InR (Insulin-like receptor)
- Lnk (Lnk)
- Lpin (Lipin)
- Pten (Phosphatase and tensin homolog)
- Ptp61F (Protein tyrosine phosphatase 61F)
- spidey (spidey)
- step (steppke)
